# Peroxide oxidoreductases (OXRPX)

Organism: Drosophila melanogaster
Source: FlyBase gene groups

Peroxidases (PX) (42):
Pxd GstE7 CG12896 Prx4 GstE10 Prx5 glob1 Prx2 Cat Irc Pxn CG33178 GstD8 GstD11 CG42331 Mgstl CG33177 GstE6 Prx1 Prx6a GstT1 GstT3 cd GstD2 GstT2
Pxt Prx6c Prx6b CatB Clic Gpxl Duox Gtpx cysu GstD1 GstS1 CG4009 CG10211 DJ-1alpha Prx3 dj-1beta Sesn

Identifier: FBgg0001039
Parent terms: subgroup of Oxidoreductases (OXR)
Child terms with annotated genes: Peroxidases (PX) (42)
